Organism: Drosophila melanogaster
Source: FlyBase gene groups

Members (2):
- CG7497 (uncharacterized protein)
- CG15614 (uncharacterized protein)

Gene group: Unclassified class a gpcrs (GPCR-A-U)
Identifier: FBgg0001856
Parent terms: subgroup of Class a gpcrs (GPCR-A)
